RBP4
Homo sapiens, miEAA, NPInter mature

microRNAs (9):
hsa-miR-1197, hsa-miR-4323, hsa-miR-625-3p, hsa-miR-662, hsa-miR-15b-3p, hsa-miR-873-5p, hsa-miR-10b-3p, hsa-miR-1299, hsa-miR-602
